# Hypoplastic fifth toenail

Organism: Homo sapiens
Source: Human Phenotype Ontology gene annotations

Underdeveloped nails of the fifth toes.

Genes with this phenotype in their diseases (18):
- ARID1A (AT-rich interaction domain 1A): Coffin-Siris syndrome (ORPHA:1465, frequent)
- ARID1B (AT-rich interaction domain 1B): Coffin-Siris syndrome (ORPHA:1465, frequent)
- ARID2 (AT-rich interaction domain 2): Coffin-Siris syndrome (ORPHA:1465, frequent)
- DOT1L (DOT1 like histone lysine methyltransferase): Nil-Deshwar neurodevelopmental syndrome (OMIM:621265, 1/9)
- DPF2 (double PHD fingers 2): Coffin-Siris syndrome (ORPHA:1465, frequent); Coffin-Siris syndrome 7 (OMIM:618027, 8/8)
- HOXA13 (homeobox A13): hand-foot-genital syndrome (OMIM:140000, 1/1); Hand-foot-genital syndrome (ORPHA:2438, frequent)
- KRT5 (keratin 5): epidermolysis bullosa simplex 2F, with mottled pigmentation (OMIM:131960, 2/2)
- MED16 (mediator complex subunit 16): Guillouet-Gordon syndrome (OMIM:621220, 1/1)
- MSX1 (msh homeobox 1): tooth and nail syndrome (OMIM:189500, 9/9)
- PPP2R5D (protein phosphatase 2 regulatory subunit B'delta): Houge-Janssens syndrome type 1 (ORPHA:457279, very rare)
- SET (SET nuclear proto-oncogene): intellectual developmental disorder, autosomal dominant 58 (OMIM:618106, 1/5)
- SMARCA4 (SWI/SNF related BAF chromatin remodeling complex subunit ATPase 4): Coffin-Siris syndrome (ORPHA:1465, frequent)
- SMARCB1 (SWI/SNF related BAF chromatin remodeling complex subunit B1): Coffin-Siris syndrome (ORPHA:1465, frequent)
- SMARCC2 (SWI/SNF related BAF chromatin remodeling complex subunit C2): Coffin-Siris syndrome (ORPHA:1465, frequent)
- SMARCD1 (SWI/SNF related BAF chromatin remodeling complex subunit D1): Coffin-Siris syndrome (ORPHA:1465, frequent)
- SMARCE1 (SWI/SNF related BAF chromatin remodeling complex subunit E1): Coffin-Siris syndrome (ORPHA:1465, frequent)
- SOX11 (SRY-box transcription factor 11): Coffin-Siris syndrome (ORPHA:1465, frequent); intellectual developmental disorder with microcephaly and with or without ocular malformations or hypogonadotropic hypogonadism (OMIM:615866, 2/2)
- SOX4 (SRY-box transcription factor 4): Coffin-Siris syndrome (ORPHA:1465, frequent)

Identifier: HP:0011937
Synonyms: Small fifth toenail; Underdeveloped fifth toenail
Parent terms: is a Hypoplastic toenails
